# intracellular signaling cassette

Organism: Canis lupus familiaris
Source: Gene Ontology annotations
Aspect: biological process
Further genes annotated only to more specific terms: 440
Evidence codes: IEA electronic annotation

An intracellular signaling module that is part of larger signaling pathways that can be initiated either intracellularly or by cell surface receptors. Intracellular signaling cassettes are discrete signaling units that are often shared by multiple signaling pathways.

Genes annotated directly (3):
- NFKB2 (nuclear factor kappa B subunit 2): involved in, IEA
- TRAF6 (TNF receptor associated factor 6): involved in, IEA
- PDPK1 (3-phosphoinositide dependent protein kinase 1): involved in, IEA

Identifier: GO:0141124
Synonyms: intracellular signaling cascade; intracellular signaling module
Parent terms: is a intracellular signal transduction
Child terms with annotated genes: MAPK cascade (87); canonical NF-kappaB signal transduction (25); small GTPase-mediated signal transduction (168); calcium-mediated signaling (101); nitric oxide-cGMP-mediated signaling (8); non-canonical NF-kappaB signal transduction (12); phosphatidylinositol 3-kinase/protein kinase B signal transduction (30); SMAD protein signal transduction (14); integrated stress response signaling (12); cAMP/PKA signal transduction (10); phospholipase C/protein kinase C signal transduction (1)
